Organism: Homo sapiens
Source: DisGeNET, all sources
Class: Disease or Syndrome

Score 0.3 or more (9):
KCNH2, KCNJ8, KCNE2, SCN10A, EPO, INS, PLAU, SLC4A3, ABCC9

Score 0.1 to 0.3 (43):
ACE ACTA1 ADORA1 FKBP1B SCN5A KCNJ2 CACNA1C CALM1 DPP6 KCNQ1 RYR2 ALG10B ACADVL CACNA1S CACNA2D1 CACNB2 CALM2 CLCNKB DSP GABRA3 GYG1 KCND3 KCNE1 MYBPC3 MYL3
PKP2 SCN1B SCN2B SLC12A3 SNTA1 TNNC1 SLMAP KCNE3 HCN4 AKAP9 GPD1L KCNE5 RANGRF NDUFB11 TRPM4 SCN3B TANGO2 KCNJ18

Score below 0.1, mostly text-mined (44):
- POR (cytochrome p450 oxidoreductase)
- GJA1 (gap junction protein alpha 1)
- IL6 (interleukin 6)
- CALCR (calcitonin receptor)
- CALR (calreticulin)
- SMAD3 (SMAD family member 3)
- SLC6A8 (solute carrier family 6 member 8)
- HEY2 (hes related family bHLH transcription factor with YRPW motif 2)
- CASP3 (caspase 3)
- CD59 (CD59 molecule (CD59 blood group))
- CD68 (CD68 molecule)
- CLTB (clathrin light chain B)
- CRP (C-reactive protein)
- EMD (emerin)
- HIF1A (hypoxia inducible factor 1 subunit alpha)
- CXCL8 (C-X-C motif chemokine ligand 8)
- KCNA4 (potassium voltage-gated channel subfamily A member 4)
- KCNA5 (potassium voltage-gated channel subfamily A member 5)
- KCNK3 (potassium two pore domain channel subfamily K member 3)
- LMNA (lamin A/C)
- NPPB (natriuretic peptide B)
- SERPINA5 (serpin family A member 5)
- PIK3CA (phosphatidylinositol-4,5-bisphosphate 3-kinase catalytic subunit alpha)
- PLAT (plasminogen activator, tissue type)
- PTPRC (protein tyrosine phosphatase receptor type C)
- SCD (stearoyl-CoA desaturase)
- SCN4A (sodium voltage-gated channel alpha subunit 4)
- SELP (selectin P)
- SLC9A1 (solute carrier family 9 member A1)
- SS18 (SS18 subunit of BAF chromatin remodeling complex)
- TBX18 (T-box transcription factor 18)
- ATG5 (autophagy related 5)
- GDF15 (growth differentiation factor 15)
- KLK4 (kallikrein related peptidase 4)
- SEMA3A (semaphorin 3A)
- MTMR11 (myotubularin related protein 11)
- SMUG1 (single-strand-selective monofunctional uracil-DNA glycosylase 1)
- PRKAG2 (protein kinase AMP-activated non-catalytic subunit gamma 2)
- LUC7L3 (LUC7 like 3 pre-mRNA splicing factor)
- FSD1 (fibronectin type III and SPRY domain containing 1)
- FSD1L (fibronectin type III and SPRY domain containing 1 like)
- ALG10 (ALG10 alpha-1,2-glucosyltransferase)
- MIR122 (microRNA 122)
- MIR208A (microRNA 208a)

Disease: Ventricular Fibrillation
UMLS: C0042510
